microRNA set: GO0016575 histone deacetylation
Species: Mus musculus
Database: miEAA, miRWalk GO mature

microRNAs (21):
mmu-mir-10a, mmu-miR-10a-5p, mmu-miR-133a-3p, mmu-miR-140-5p, mmu-miR-17-5p, mmu-miR-195a-5p, mmu-miR-199a-5p, mmu-miR-1a-3p, mmu-miR-206-3p, mmu-miR-2861, mmu-miR-29b-3p, mmu-miR-301b-3p, mmu-miR-324-3p, mmu-miR-340-5p, mmu-miR-34a-5p, mmu-miR-362-5p, mmu-miR-449a-5p, mmu-miR-758-3p, mmu-miR-7b-5p, mmu-miR-9-5p, mmu-miR-93-5p
